HOXA9 (homeobox A9)
Homo sapiens, ChEA3 tissue library, pancreas

Content: genes co-expressed with the factor in samples of this tissue

Co-expressed genes (300):
HOXA10, MET, PAGE1, GAGE12H, XAGE2, PASD1, ALPI, ANKRD30BL, SPANXA1, SPANXA2, CT45A10, CT45A3, CTC-295J13.3, IRS4, OR52D1, FOLR1, OR51I2, SPINK13, RP6-24A23.6, RP11-430C1.2, HOXD13, RP11-201O14.2, DOCK5, OR51Q1, AC104389.31,
ST13P11, RP3-406C18.1, OR11M1P, OR51I1, OR13K1P, NBPF6, OR51A10P, GU182351.6, RP11-777B9.5, ZFHX3, SIAE, RP11-339F13.2, RP11-108A14.2, STUM, SLC25A24P1, RP1-107N3.1, RP11-8L18.3, AC002127.2, CLSPN, DUX4L20, DUX4L22, DUX4L23, DUX4L24, ALPL, KNTC1,
DNAJC21, RP11-248E9.4, TICRR, ANP32B, ELOA3BP, CCDC18, CDA, CHCHD4P5, CDC27P1, H3C2, PZP, CENPF, UGT1A13P, RP11-211A18.1, CEP128, CHAF1A, SMC1A, OR13H1, KIF15, HOXA7, RNY4P13, CT45A5, AC083875.2, RP11-673C5.1, AC079781.5,
CEP72, HOXA11, POLQ, RP1-154J13.2, DEPDC7, RBL1, DDX27, CIT, H2AC21, HOXD11, RP1-142F18.2, POLA1, H2AC4, MKI67, AC021876.4, BAZ1A, GNL3L, RP11-20L24.1, CAMP, KRT19P3, H2BC17, BRD9, H2AC16, EIF5B, HOXD10,
H2AC15, LSMEM1, AC013444.1, DROSHA, BLM, PRG3, CEP295, RPE65, HELLS, RHOF, RIN3, SECTM1, PGLYRP1, ARPC1B, AC013410.1, CMTM1, ZGRF1, KRT18P62, AC097721.1, KLRC2, TLR6, POU4F1, INCENP, KRT8P4, RP11-241M13.2,
AC002075.3, TPM3P7, H2AC19, ZBTB35, EIF3CL, TMOD3, HOXA13, TTF2, CHML, RP5-1099C19.2, SPAAR, AC013410.2, UPK3B, CREB3L3, KRT43P, TAOK3, EP400, SETP14, RP11-807E13.2, UPF2, ELF4, CTD-2024I7.1, KRT8P37, TLE3, SNX5,
H2AC17, CCAR1, MTCO1P8, ERBIN, KRT20, WNT10B, CT45A6, DIAPH3, EGFR, IL37, ARRB1, FERMT1, CLC, BRCA2, CEP250, SPINK5, FAM133A, MDFIC, EXO1, CAV2, ATAD2, RP11-19J3.5, OSBPL3, ARPC4-TTLL3, TCOF1,
SRGAP2D, H2BC3, GBP1, IFNWP15, GSTM3P2, RP3-406C18.2, KRT18P22, ATAD5, TAF4, DNMT1, BAZ1B, TIMM9P1, CTC-470E21.1, AIM2, RP1-169K13.3, ASPM, RP11-39E3.4, OSBP2, FANCI, CRYBG1, CDCA7L, CREG2, AP005901.1, BRIP1, CDH17,
UGT1A3, GPER1, MAD1L1, CTC-507E2.2, PABPC1, ARHGAP11B, IKBKGP1, GBP5, NUB1, CCDC34, NUP62CL, FXYD7, RAB8A, KRT8P24, ADRA1D, PLAC8, H2AC14, SSX1, AATF, FBXW10B, NBPF4, ENTHD1, KNL1, TBC1D31, LUC7L2,
RP11-759F5.1, KRT18P44, LDHAL6B, TOP1, PRELID3BP6, DDX11, DUSP6, UNC93B4, NHERF2, NOP14, RNF168, HTR1D, KRT18P45, RP3-423B22.5, SKAP2, RP11-330M2.4, H2AC20, RPS20P31, ARHGDIB, LPL, IL18, UNC93B3, E2F7, LST1, CCDC14,
TYRO3P, RP13-279N23.2, NCF1, KLF4, IRF1, ATXN7L1, SETD1B, FCN1, OR5AO1P, AC005086.3, ASS1P5, GPR151, STRIP2, CENPE, OR51J1, TFEC, DDX46, EIF1P4, PRSS21, TRRAP, SPINK8, CTD-2547E10.3, ZYG11A, CTD-2583A14.10, AC007064.25,
HNRNPA3P6, MRE11, KRT8P23, KIR2DS1, RP11-424M22.1, MTBP, TRPS1, CCN5, RP11-213G2.1, GREB1L, ACTG1P3, DGAT2L7P, OR4F5, MCM8, STAC3, H2AC11, DDX12P, S100A8, GJB3, TRBV7-2, RP11-471M2.4, TLR4, RPL37P3, ANXA2R, MYB
